# chylomicron (GO:0042627)

Organism: Homo sapiens
Source: miEAA, GO Annotations indirect mature

microRNAs (103):
hsa-miR-520c-3p, hsa-miR-6895-3p, hsa-miR-302b-3p, hsa-miR-339-5p, hsa-miR-4780, hsa-miR-499b-5p, hsa-miR-302e, hsa-miR-6738-3p, hsa-miR-885-5p, hsa-miR-508-5p, hsa-miR-4252, hsa-miR-4793-3p, hsa-miR-512-3p, hsa-miR-10a-5p, hsa-miR-1470, hsa-miR-519d-3p, hsa-miR-6829-3p, hsa-miR-5001-3p, hsa-miR-4727-5p, hsa-miR-4786-5p, hsa-miR-3190-5p, hsa-miR-335-5p, hsa-miR-5699-3p, hsa-miR-769-5p, hsa-miR-548c-3p,
hsa-miR-6778-3p, hsa-miR-6836-3p, hsa-miR-6862-3p, hsa-miR-10b-5p, hsa-miR-6865-3p, hsa-miR-640, hsa-miR-520a-3p, hsa-miR-6869-5p, hsa-miR-6821-3p, hsa-miR-199a-3p, hsa-miR-502-5p, hsa-miR-4696, hsa-miR-4271, hsa-miR-520b-3p, hsa-miR-526b-3p, hsa-miR-4421, hsa-miR-150-5p, hsa-miR-4667-3p, hsa-miR-6512-3p, hsa-miR-520d-3p, hsa-miR-20a-5p, hsa-miR-624-5p, hsa-miR-6818-3p, hsa-miR-106a-5p, hsa-miR-4267,
hsa-miR-106b-5p, hsa-miR-3926, hsa-miR-5583-3p, hsa-miR-7151-5p, hsa-miR-7703, hsa-miR-4790-3p, hsa-miR-6720-5p, hsa-miR-302c-3p, hsa-miR-3620-3p, hsa-miR-302a-3p, hsa-miR-520e-3p, hsa-miR-1911-5p, hsa-miR-125a-3p, hsa-miR-939-3p, hsa-miR-6732-3p, hsa-miR-485-5p, hsa-miR-4486, hsa-miR-6729-5p, hsa-miR-17-5p, hsa-miR-4684-5p, hsa-miR-372-3p, hsa-miR-378a-5p, hsa-miR-186-3p, hsa-miR-548s, hsa-miR-520g-3p,
hsa-miR-4469, hsa-miR-520h, hsa-miR-3162-3p, hsa-miR-103a-2-5p, hsa-miR-199a-5p, hsa-miR-6791-3p, hsa-miR-4649-5p, hsa-miR-302d-3p, hsa-miR-766-3p, hsa-miR-34a-3p, hsa-miR-3672, hsa-miR-500b-3p, hsa-miR-593-3p, hsa-miR-6784-3p, hsa-miR-373-3p, hsa-miR-661, hsa-miR-548p, hsa-miR-3934-5p, hsa-miR-6864-3p, hsa-miR-6790-3p, hsa-miR-93-5p, hsa-miR-20b-5p, hsa-miR-451b, hsa-miR-4432, hsa-miR-6849-3p,
hsa-miR-764, hsa-miR-3613-3p, hsa-miR-1908-5p
